Organism: Caenorhabditis elegans
Source: WormBase anatomy annotations

Genes expressed here (3):
- hcp-3 (Histone H3-like centromeric protein hcp-3): uncertain, WBPaper00005281
- hlh-1 (Myoblast determination protein 1 homolog): WBPaper00001358; WBPaper00002044
- pha-1 (F-box domain-containing protein;FTH domain-containing protein): WBPaper00002047

Structure: Capappa
Embryonic cell of pedigree Capappa.
Identifier: WBbt:0006538
Parent terms: is a body wall muscle cell from C lineage; is a embryonic cell; is a VML muscle
